Organism: Escherichia coli K-12 MG1655
Source: iModulonDB, dataset precise815
Method: independent component analysis of an RNA expression compendium
Expression variance explained: 0.27%

Member genes:
- glcE (b4468): glycolate dehydrogenase, putative FAD-binding subunit [Energy production and conversion]
- glcA (b2975): glycolate/lactate:H(+) symporter GlcA [Inorganic ion transport and metabolism]
- glcB (b2976): malate synthase G [Energy production and conversion]
- glcG (b2977): putative heme-binding protein GlcG [Function unknown]
- glcF (b4467): glycolate dehydrogenase, putative iron-sulfur subunit [Energy production and conversion]
- glcD (b2979): glycolate dehydrogenase, putative FAD-linked subunit [Energy production and conversion]

iModulon: GlcC iModulon
Regulator: IHF and ArcA and PdhR and GlcC
Category: Carbon Metabolism
Overlap with the known regulon: precision 100%, recall 100%
